# rRNA base methylation (GO:0070475)

Organism: Mus musculus
Source: miEAA, GO Annotations indirect mature

microRNAs (1):
mmu-miR-324-3p
